# PDHK2 (pyruvate dehydrogenase kinase 2)

Organism: Homo sapiens
Source: KEA3, NetworKIN library
Content: substrates predicted by NetworKIN

Predicted substrates (20):
- AKT1 (AKT serine/threonine kinase 1)
- ESRRA (estrogen related receptor alpha)
- AKT3 (AKT serine/threonine kinase 3)
- GSK3A (glycogen synthase kinase 3 alpha)
- MTOR (mechanistic target of rapamycin kinase)
- KIF3B (kinesin family member 3B)
- PKN2 (protein kinase N2)
- PDHA2 (pyruvate dehydrogenase E1 subunit alpha 2)
- PDHA1 (pyruvate dehydrogenase E1 subunit alpha 1)
- PDHX (pyruvate dehydrogenase complex component X)
- ESRRG (estrogen related receptor gamma)
- PPARA (peroxisome proliferator activated receptor alpha)
- BMP15 (bone morphogenetic protein 15)
- NEK6 (NIMA related kinase 6)
- FOXO1 (forkhead box O1)
- PPARG (peroxisome proliferator activated receptor gamma)
- PDK1 (pyruvate dehydrogenase kinase 1)
- BCKDHB (branched chain keto acid dehydrogenase E1 subunit beta)
- ILK (integrin linked kinase)
- PRKCA (protein kinase C alpha)
